# G protein-coupled receptor signaling pathway

Organism: Candida parapsilosis CDC317
Source: Gene Ontology annotations
Aspect: biological process
Evidence codes: IEA electronic annotation

The series of molecular signals initiated by a ligand binding to its receptor, in which the activated receptor promotes the exchange of GDP for GTP on the alpha-subunit of an associated heterotrimeric G-protein complex. The GTP-bound activated alpha-G-protein then dissociates from the beta- and gamma-subunits to further transmit the signal within the cell. The pathway begins with receptor-ligand interaction, and ends with regulation of a downstream cellular process. The pathway can start from the plasma membrane, Golgi or nuclear membrane.

Genes annotated directly: acts upstream of or within, IEA (5):
- CAG1 (guanine nucleotide-binding protein subunit alpha)
- GPA2 (guanine nucleotide-binding protein subunit alpha)
- STE2 (alpha-factor pheromone receptor)
- STE3 (Ste3p)
- STE18 (Ste18p)

Further genes annotated to more specific terms (4):
BCY1, CYR1, SRV2, TPK2

Identifier: GO:0007186
Synonyms: G protein coupled receptor protein signaling pathway; G protein coupled receptor protein signalling pathway; G-protein coupled receptor protein signal transduction; G-protein coupled receptor protein signaling pathway; G-protein coupled receptor signalling pathway; G-protein-coupled receptor protein signalling pathway
Parent terms: is a signal transduction
Child terms with annotated genes: adenylate cyclase-modulating G protein-coupled receptor signaling pathway (5)
